# NONHSAG042854

Organism: Homo sapiens
Source: miEAA, NPInter mature

microRNAs (2):
hsa-miR-520a-5p, hsa-miR-520d-5p
